Decreased skull ossification
Homo sapiens, Human Phenotype Ontology gene annotations

A reduction in the magnitude or amount of ossification of the skull.

Identifier: HP:0004331
Synonyms: Decreased bone formation of skull; Deficient skull ossification; Hypoossification of skull; Ossification defect of skull; Poorly mineralized skull; Poorly ossified skull
Parent terms: is a Abnormality of skull ossification; is a Abnormal bone ossification
Child terms with annotated genes: Decreased cranial base ossification (1); Decreased calvarial ossification (18)

Genes with this phenotype in their diseases (22):
- ALG9 (ALG9 alpha-1,2-mannosyltransferase): Gillessen-Kaesbach-Nishimura syndrome (OMIM:263210, 7/8)
- ALX4 (ALX homeobox 4): Potocki-Shaffer syndrome (ORPHA:52022, very frequent)
- ANTXR1 (ANTXR cell adhesion molecule 1): GAPO syndrome (ORPHA:2067, occasional)
- BMPER (BMP binding endothelial regulator): diaphanospondylodysostosis (OMIM:608022, 3/3)
- EXT2 (exostosin glycosyltransferase 2): Potocki-Shaffer syndrome (ORPHA:52022, very frequent)
- FAM111A (FAM111 trypsin like peptidase A): Autosomal dominant Kenny-Caffey syndrome (ORPHA:93325, frequent); osteocraniostenosis (OMIM:602361, occasional)
- FIG4 (FIG4 phosphoinositide 5-phosphatase): Yunis-Varon syndrome (OMIM:216340); Yunis-Varon syndrome (ORPHA:3472, frequent)
- HDAC6 (histone deacetylase 6): X-linked dominant chondrodysplasia, Chassaing-Lacombe type (OMIM:300863)
- LBR (lamin B receptor): Greenberg dysplasia (OMIM:215140, 3/5); Greenberg dysplasia (ORPHA:1426, frequent)
- LMNA (lamin A/C): Restrictive dermopathy (ORPHA:1662, very frequent)
- NOTCH2 (notch receptor 2): Hajdu-Cheney syndrome (ORPHA:955, very frequent)
- P3H1 (prolyl 3-hydroxylase 1): osteogenesis imperfecta type 8 (OMIM:610915)
- PHF21A (PHD finger protein 21A): Potocki-Shaffer syndrome (ORPHA:52022, very frequent)
- RUNX2 (RUNX family transcription factor 2): Cleidocranial dysplasia (ORPHA:1452, frequent)
- SEC23A (SEC23 homolog A, COPII component): Craniolenticulosutural dysplasia (ORPHA:50814, very frequent)
- SLC25A19 (solute carrier family 25 member 19): Amish lethal microcephaly (ORPHA:99742, occasional)
- SLC25A24 (solute carrier family 25 member 24): Progeroid syndrome, Petty type (ORPHA:2963, very frequent)
- TAPT1 (transmembrane anterior posterior transformation 1): complex lethal osteochondrodysplasia (OMIM:616897)
- TBCE (tubulin folding cofactor E): autosomal recessive Kenny-Caffey syndrome (OMIM:244460); Autosomal recessive Kenny-Caffey syndrome (ORPHA:93324, frequent)
- TRIP11 (thyroid hormone receptor interactor 11): achondrogenesis type IA (OMIM:200600, 1/1)
- VAC14 (VAC14 component of PIKFYVE complex): Yunis-Varon syndrome (ORPHA:3472, frequent)
- ZMPSTE24 (zinc metallopeptidase STE24): Restrictive dermopathy (ORPHA:1662, very frequent)

Further genes annotated to more specific terms (16):
- COL1A2 (collagen type I alpha 2 chain)
- CREB3L1 (cAMP responsive element binding protein 3 like 1)
- COL1A1 (collagen type I alpha 1 chain)
- WNT7A (Wnt family member 7A)
- CHUK (component of inhibitor of nuclear factor kappa B kinase complex)
- ALPL (alkaline phosphatase, biomineralization associated)
- LAMA5 (laminin subunit alpha 5)
- CRTAP (cartilage associated protein)
- IFT43 (intraflagellar transport 43)
- TXNDC15 (thioredoxin domain containing 15)
- INTU (inturned planar cell polarity protein)
- PPP3CA (protein phosphatase 3 catalytic subunit alpha)
- COL2A1 (collagen type II alpha 1 chain)
- FGFR2 (fibroblast growth factor receptor 2)
- PPIB (peptidylprolyl isomerase B)
- SERPINH1 (serpin family H member 1)
